Gene set: Thyrotoxicosis
Species: Homo sapiens
Database: Enrichr library Jensen DISEASES
Set type: genes associated with a disease
Resource: http://diseases.jensenlab.org/

Genes (18):
- ABCF1 (ATP binding cassette subfamily F member 1)
- BACH2 (BACH transcriptional regulator 2)
- C1QTNF6 (C1q and TNF related 6)
- C6orf15 (chromosome 6 open reading frame 15)
- CHRNA9 (cholinergic receptor nicotinic alpha 9 subunit)
- CTLA4 (cytotoxic T-lymphocyte associated protein 4)
- FCRL3 (Fc receptor like 3)
- GPR174 (G protein-coupled receptor 174)
- HLA-A (major histocompatibility complex, class I, A)
- HLA-DQB1 (major histocompatibility complex, class II, DQ beta 1)
- ITPR3 (inositol 1,4,5-trisphosphate receptor type 3)
- MICA (MHC class I polypeptide-related sequence A)
- MUC21 (mucin 21, cell surface associated)
- RNASET2 (ribonuclease T2)
- SLAMF6 (SLAM family member 6)
- TG (thyroglobulin)
- TSBP1 (testis expressed basic protein 1)
- TSHR (thyroid stimulating hormone receptor)
